outer dynein arm docking complex
Mus musculus, Gene Ontology annotations

A complex which stabilizes the binding of and correctly positions the outer dynein arm complex along an A-tubule of the flagellar axoneme outer doublet microtubules.

Identifier: GO:0120228
Parent terms: is a protein-containing complex; part of axoneme
Aspect: cellular component
Evidence codes: IEA electronic annotation; ISS sequence or structural similarity

Genes annotated directly (3):
- Odad1 (outer dynein arm docking complex subunit 1): part of, ISS
- Odad4 (outer dynein arm complex subunit 4): part of, IEA
- Odad3 (outer dynein arm docking complex subunit 3): part of, ISS
